Organism: Homo sapiens
Source: Rat Genome Database disease ontology annotations
Evidence codes: EXP inferred from experiment; IAGP association of genotype and phenotype

Genes annotated directly (3):
- EDN1 (endothelin 1): EXP from CTD
- PLCB4 (phospholipase C beta 4): EXP from CTD; IAGP from ClinVar; IAGP from ClinVar PMID:18314001
- GNAI3 (G protein subunit alpha i3): EXP from CTD

Further genes annotated to more specific terms (1):
HDAC9

Disease: Auriculocondylar Syndrome
Identifier: DOID:9000208
Synonyms: auriculo-condylar syndrome; ears prominent and constricted; Question mark ear; Question Mark Ears Syndrome; Question-Mark Ear Syndrome
Parent terms: is a syndrome; is a auditory system disease
Child terms with annotated genes: Auriculocondylar Syndrome 1 (2); Auriculocondylar Syndrome 3 (1); Auriculocondylar Syndrome 2 (1); Auriculocondylar Syndrome 4 (1)
